2,2,2-TRIFLUOROETHANOL
Homo sapiens, DSigDB

Evidence: text mining of abstracts

Genes named with it (1):
- PRDX2 (peroxiredoxin 2): PMID 23973967, 20858202, 24157718, 20936829, 23766510
